# positive regulation of gluconeogenesis

Organism: Homo sapiens
Source: miEAA, miRPathDB GO Biological process mature

microRNAs (4):
- hsa-miR-200c-3p
- hsa-miR-22-3p
- hsa-miR-9-3p
- hsa-miR-9-5p
